Gene set: TG(18:1(9Z)/22:4(7Z,10Z,13Z,16Z)/22:1(13Z))
Species: Homo sapiens
Database: Harmonizome dataset HMDB Metabolites of Enzymes
Link: http://www.hmdb.ca/metabolites/HMDB50124
Set type: metabolite
Association: protein-metabolite associations by manual literature curation
Measurement: association by literature curation

Genes (34):
- APOA1 (apolipoprotein A1)
- APOA4 (apolipoprotein A4)
- APOA5 (apolipoprotein A5)
- APOB (apolipoprotein B)
- APOC3 (apolipoprotein C3)
- APOE (apolipoprotein E)
- CD36 (CD36 molecule (CD36 blood group))
- CEL (carboxyl ester lipase)
- CES1 (carboxylesterase 1)
- CETP (cholesteryl ester transfer protein)
- CPT1A (carnitine palmitoyltransferase 1A)
- CPT1B (carnitine palmitoyltransferase 1B)
- CPT2 (carnitine palmitoyltransferase 2)
- DGAT1 (diacylglycerol O-acyltransferase 1)
- DGAT2 (diacylglycerol O-acyltransferase 2)
- LIPA (lipase A, lysosomal acid type)
- LIPC (lipase C, hepatic type)
- LIPE (lipase E, hormone sensitive type)
- LIPF (lipase F, gastric type)
- LIPG (lipase G, endothelial type)
- LPL (lipoprotein lipase)
- MGLL (monoglyceride lipase)
- MOGAT1 (monoacylglycerol O-acyltransferase 1)
- MOGAT2 (monoacylglycerol O-acyltransferase 2)
- MOGAT3 (monoacylglycerol O-acyltransferase 3)
- MTTP (microsomal triglyceride transfer protein)
- P4HB (prolyl 4-hydroxylase subunit beta)
- PLB1 (phospholipase B1)
- PNLIP (pancreatic lipase)
- PNLIPRP1 (pancreatic lipase related protein 1)
- PNLIPRP2 (pancreatic lipase related protein 2 (gene/pseudogene))
- PNPLA3 (patatin like domain 3, 1-acylglycerol-3-phosphate O-acyltransferase)
- PNPLA4 (patatin like domain 4, phospholipase and triacylglycerol lipase)
- SLC27A1 (solute carrier family 27 member 1)
